Organism: Homo sapiens
Source: Harmonizome dataset DISEASES Curated Gene-Disease Association Evidence Scores 2025
Set type: disease
Association: gene-disease associations by integrating evidence from manual literature curation
Measurement: association by literature curation

Genes (7):
VHL, SDHA, SDHB, SDHD, KIF1B, TMEM127, RET

Gene set: Paraganglioma
Xref MGI. (Human Disease Ontology, DOID_0050773)
